Organism: Mus musculus
Source: MSigDB 2026.2.Mm, GO biological process

Members (49):
Celf3 Celf4 Clns1a Dazap1 Dyrk1a Eif1 Eif4a3 Ern1 Exosc10 Fam120a Habp4 Hmx2 Hnrnpll Hspa1a Hspa8 Khdrbs3 Lmntd2 Ncbp1 Nup98 Obi1 Pik3r1 Polr2a Prdx6 Prdx6b Prmt5
Prpf19 Rbm20 Rbm22 Rbmxl1 Rps6kb1 Setx Slc38a2 Slc39a5 Slirp Smn1 Snrnp70 Snw1 Srsf1 Srsf5 Thrap3 Tra2a Tra2b U2af2 Upf1 Upf3a Upf3b Wdr77 Zfp64 Zpr1

Set: GOBP_POSITIVE_REGULATION_OF_RNA_SPLICING
positive regulation of RNA splicing
Exact source: GO:0033120
